# Tinnitus

Organism: Homo sapiens
Source: Rat Genome Database disease ontology annotations
Evidence codes: EXP inferred from experiment; IAGP association of genotype and phenotype; IEP expression pattern; ISO sequence orthology

A nonspecific symptom of hearing disorder characterized by the sensation of buzzing, ringing, clicking, pulsations, and other noises in the ear. Objective tinnitus refers to noises generated from within the ear or adjacent structures that can be heard by other individuals. The term subjective tinnitus is used when the sound is audible only to the affected individual. Tinnitus may occur as a manifestation of COCHLEAR DISEASES; VESTIBULOCOCHLEAR NERVE DISEASES; INTRACRANIAL HYPERTENSION; CRANIOCEREBRAL TRAUMA; and other conditions.

Genes annotated directly (185):
- ABAT: treatment, ISO PMID:17221143
- ABCA4: IAGP from ClinVar PMID:11017087
- ADAMTS2 (ADAM metallopeptidase with thrombospondin type 1 motif 2): IAGP from ClinVar PMID:28492532
- AFG3L2: IAGP from ClinVar PMID:20725928
- AIRE: IAGP from ClinVar PMID:18682433
- ALDH18A1 (aldehyde dehydrogenase 18 family member A1): IAGP from ClinVar PMID:28492532
- ALK: IAGP from ClinVar PMID:25741868
- ALMS1: IAGP from ClinVar PMID:28492532
- ANK2: IAGP from ClinVar; IAGP from ClinVar PMID:23861362
- APC: IAGP from ClinVar PMID:25741868
- ARC: ISO PMID:18524887
- ATM: IAGP from ClinVar PMID:17344846
- ATP2A1: IAGP from ClinVar PMID:28492532
- AXIN2: IAGP from ClinVar PMID:21472303; IAGP from ClinVar PMID:24033266; IAGP from ClinVar PMID:25741868
- BARD1: IAGP from ClinVar PMID:24033266; IAGP from ClinVar PMID:25741868
- BDNF: ISO PMID:18524887 | severity, IEP PMID:22281446
- BICD2: IAGP from ClinVar PMID:28492532
- BLM (BLM RecQ like helicase): IAGP from ClinVar PMID:25741868
- BMPR1A (bone morphogenetic protein receptor type 1A): IAGP from ClinVar PMID:25741868
- BRAT1: IAGP from ClinVar PMID:26467025
- BRCA2: IAGP from ClinVar PMID:10882858; IAGP from ClinVar PMID:11927503; IAGP from ClinVar PMID:18451181; 3 more
- BRIP1 (BRCA1 interacting DNA helicase 1): IAGP from ClinVar PMID:16280053; IAGP from ClinVar PMID:25186627
- CACNA1G: IAGP from ClinVar PMID:25741868
- CACNA1H (calcium voltage-gated channel subunit alpha1 H): IAGP from ClinVar PMID:15048902
- CARD11: IAGP from ClinVar PMID:28492532
- CARS2: IAGP from ClinVar PMID:28492532
- CDH23: IAGP from ClinVar PMID:28492532
- CDK5RAP2: IAGP from ClinVar PMID:27391121
- CEP152: IAGP from ClinVar PMID:18414213
- CFTR: IAGP from ClinVar PMID:11186891
- CHAT: IAGP from ClinVar PMID:28492532
- CHEK2: IAGP from ClinVar PMID:10617473
- CHRNA3: IAGP from ClinVar PMID:25741868
- CHRNB2: IAGP from ClinVar PMID:26467025
- CLCN1: IAGP from ClinVar PMID:10430417
- CLRN2: IAGP from ClinVar PMID:25741868
- COASY: IAGP from ClinVar PMID:25741868
- COL11A1: IAGP from ClinVar PMID:28492532
- COL11A2: IAGP from ClinVar PMID:28492532
- COL12A1: IAGP from ClinVar PMID:25741868; IAGP from ClinVar PMID:28492532
- COL1A1: IAGP from ClinVar PMID:16786509
- COL1A2: IAGP from ClinVar PMID:12362985
- COL3A1 (collagen type III alpha 1 chain): IAGP from ClinVar PMID:17576681; IAGP from ClinVar PMID:25741868
- COL4A1: IAGP from ClinVar PMID:17078022
- COL4A5 (collagen type IV alpha 5 chain): IAGP from ClinVar PMID:11223851
- COL5A1: IAGP from ClinVar; IAGP from ClinVar PMID:25741868; IAGP from ClinVar PMID:28492532
- COL9A3: IAGP from ClinVar PMID:25741868
- CPS1: IAGP from ClinVar PMID:21120950
- CR2: IAGP from ClinVar PMID:28492532
- CSGALNACT1: IAGP from ClinVar PMID:28492532
- CTNNA1: IAGP from ClinVar PMID:28492532
- CUBN: IAGP from ClinVar PMID:25741868
- CYC1: IAGP from ClinVar PMID:28492532
- DCTN1 (dynactin subunit 1): IAGP from ClinVar PMID:28492532
- DENND2B (DENN domain containing 2B): IAGP from ClinVar PMID:25741868
- DIAPH1: IAGP from ClinVar PMID:28492532
- DMD (dystrophin): IAGP from ClinVar PMID:25741868; IAGP from ClinVar PMID:28492532
- DNAH11: IAGP from ClinVar PMID:25741868
- DOCK8: IAGP from ClinVar PMID:28492532
- DSCAML1: IAGP from ClinVar PMID:28492532
- DSG2: IAGP from ClinVar PMID:23861362
- DSP: IAGP from ClinVar PMID:25741868
- EARS2: IAGP from ClinVar PMID:22492562
- ELN: IAGP from ClinVar PMID:10942104
- ELP1: IAGP from ClinVar PMID:28492532
- ENO3 (enolase 3): IAGP from ClinVar PMID:25741868
- EP300: IAGP from ClinVar PMID:28492532
- FBN1: IAGP from ClinVar PMID:10486319; IAGP from ClinVar PMID:24033266; IAGP from ClinVar PMID:28492532
- FBN2: IAGP from ClinVar PMID:24033266
- FLNA: IAGP from ClinVar PMID:25741868
- GARS1 (glycyl-tRNA synthetase 1): IAGP from ClinVar PMID:28492532
- GFER: IAGP from ClinVar PMID:25741868
- GFM2: IAGP from ClinVar; IAGP from ClinVar PMID:28492532
- GJB2 (gap junction protein beta 2): IAGP from ClinVar PMID:10376574
- GRIN2A: ISO PMID:24092407
- GUCY2D: IAGP from ClinVar PMID:10951519
- HADHA: IAGP from ClinVar PMID:10352164; IAGP from ClinVar PMID:25741868
- HCN4: IAGP from ClinVar PMID:25741868
- IFNA2: EXP from CTD PMID:15951019
- IFT74: IAGP from ClinVar PMID:28492532
- IL4R: IAGP PMID:16280132
- KCNH2: IAGP from ClinVar PMID:10973849
- KDM5B: IAGP from ClinVar PMID:28492532
- KIT: IAGP from ClinVar PMID:25741868
- LIG4: IAGP from ClinVar PMID:28492532
- LOXHD1: IAGP from ClinVar PMID:24033266
- LRSAM1: IAGP from ClinVar PMID:25741868
- LTBP2: IAGP from ClinVar PMID:28492532
- LZTS1: IAGP from ClinVar PMID:28492532
- MC4R: IAGP from ClinVar PMID:18559663
- MCCC2: IAGP from ClinVar PMID:25741868
- MCPH1: IAGP from ClinVar PMID:28492532
- MED12: IAGP from ClinVar PMID:28492532
- MEFV: IAGP from ClinVar PMID:10090880
- MEN1: IAGP from ClinVar PMID:22936661
- MITF: IAGP from ClinVar PMID:25741868
- MME: IAGP from ClinVar PMID:25741868
- MPDZ: IAGP from ClinVar PMID:28492532
- MPI: IAGP from ClinVar PMID:28492532
- MPO: IAGP from ClinVar PMID:15108282
- MPZ (myelin protein zero): IAGP from ClinVar PMID:12805115; IAGP from ClinVar PMID:14711881
- MRPL3: IAGP from ClinVar PMID:28492532
- MRTFA: IAGP from ClinVar PMID:28492532
- MSH2: IAGP from ClinVar PMID:25741868
- MT-ATP6: IAGP from ClinVar; IAGP from ClinVar PMID:25741868
- MT-CO1: IAGP from ClinVar PMID:15647368
- MT-RNR1: EXP from CTD PMID:15141753; IAGP from ClinVar PMID:24033266; IAGP from ClinVar PMID:25741868
- MT-TA (mitochondrially encoded tRNA alanine): IAGP from ClinVar PMID:31965079
- MT-TE: IAGP from ClinVar PMID:28027978
- MYH11: IAGP from ClinVar PMID:25741868
- MYH6: IAGP from ClinVar PMID:28492532
- MYLK: IAGP from ClinVar PMID:25741868
- MYO7A: IAGP from ClinVar PMID:18181211; IAGP from ClinVar PMID:20146813; IAGP from ClinVar PMID:24033266; 1 more
- NADK2: IAGP from ClinVar PMID:28492532
- NEB: IAGP from ClinVar PMID:25205138; IAGP from ClinVar PMID:25741868
- NEFH: IAGP from ClinVar PMID:17576681
- NF1: IAGP from ClinVar PMID:25741868
- NLRP12: IAGP from ClinVar PMID:28492532
- NLRP3: IAGP from ClinVar PMID:11687797
- NOD2: IAGP from ClinVar PMID:11385576
- NOTCH1: IAGP from ClinVar PMID:28492532
- NPR2: IAGP from ClinVar PMID:28492532
- NSD1: IAGP from ClinVar PMID:15942875
- NTRK1 (neurotrophic receptor tyrosine kinase 1): IAGP from ClinVar PMID:25741868
- OPA3: IAGP from ClinVar PMID:25741868
- OTOG: IAGP from ClinVar PMID:24033266
- PCCB: IAGP from ClinVar PMID:28492532
- PCNT (pericentrin): IAGP from ClinVar PMID:28492532
- PDGFRA: IAGP from ClinVar PMID:25741868
- PEPD: IAGP from ClinVar PMID:12384772
- PFKM: IAGP from ClinVar PMID:25741868
- PIK3CD: IAGP from ClinVar PMID:25741868
- PLEC: IAGP from ClinVar PMID:25741868
- PLEKHG5: IAGP from ClinVar PMID:25741868
- PLOD3: IAGP from ClinVar PMID:28492532
- PMM2: IAGP from ClinVar PMID:10386614
- POLE: IAGP from ClinVar PMID:24033266; IAGP from ClinVar PMID:28492532
- POLG: IAGP from ClinVar PMID:15477547; IAGP from ClinVar PMID:28492532
- PRDM16 (PR/SET domain 16): IAGP from ClinVar PMID:24033266
- PRKAR1A: IAGP from ClinVar PMID:25741868
- PRX: IAGP from ClinVar PMID:28492532
- PTPRQ: IAGP from ClinVar PMID:25741868
- RABGAP1: IAGP from ClinVar PMID:25741868
- RET: IAGP from ClinVar PMID:25741868
- RFXANK: IAGP from ClinVar PMID:28492532
- RINT1: IAGP from ClinVar PMID:25741868
- RPS20: IAGP from ClinVar PMID:17576681
- RUNX1: IAGP from ClinVar PMID:23753029
- RYR1: IAGP from ClinVar PMID:25741868
- RYR2: IAGP from ClinVar PMID:23861362
- RYR3 (ryanodine receptor 3): IAGP from ClinVar PMID:28492532
- SACS: IAGP from ClinVar PMID:19779133
- SCN10A: IAGP from ClinVar PMID:28492532
- SCN9A: IAGP from ClinVar PMID:28492532
- SDHA: IAGP from ClinVar PMID:28492532
- SEPTIN9: IAGP from ClinVar PMID:16186812
- SIAE: IAGP from ClinVar PMID:17576681
- SLC26A4: IAGP from ClinVar PMID:10190331
- SLC2A10: IAGP from ClinVar PMID:17935213
- SLC39A13: IAGP from ClinVar PMID:28492532
- SMAD3: IAGP from ClinVar PMID:25741868
- SPATA7: IAGP from ClinVar PMID:25741868
- SPG11: IAGP from ClinVar PMID:18079167; IAGP from ClinVar PMID:25741868
- SPG7: IAGP from ClinVar PMID:25741868
- SPTLC2: IAGP from ClinVar PMID:25741868
- STAT1: IAGP from ClinVar PMID:28492532
- STK11 (serine/threonine kinase 11): IAGP from ClinVar PMID:25741868
- SYNE2: IAGP from ClinVar PMID:28492532
- SYNJ1: IAGP from ClinVar PMID:28492532
- TAPT1: IAGP from ClinVar PMID:28492532
- TBK1: IAGP from ClinVar PMID:25700176
- TBX1: IAGP from ClinVar PMID:28492532
- TERT: IAGP from ClinVar PMID:15814878
- TGFBR2: IAGP from ClinVar PMID:25741868
- TLK2: IAGP from ClinVar PMID:28492532
- TMEM126B: IAGP from ClinVar PMID:25741868
- TMPRSS3: IAGP from ClinVar PMID:16283880; IAGP from ClinVar PMID:23967202; IAGP from ClinVar PMID:24033266
- TNF: ISO PMID:24092407
- TNFRSF13B: IAGP from ClinVar PMID:16007086
- TNFRSF1A: IAGP from ClinVar PMID:10199409
- TNXB: IAGP from ClinVar PMID:25741868
- VPS13B: IAGP from ClinVar PMID:28492532
- YARS2: IAGP from ClinVar PMID:25741868
- ZNF469: IAGP from ClinVar PMID:28492532
- ZSWIM6: IAGP from ClinVar PMID:28492532

Genes annotated directly: IAGP from ClinVar (18):
- ANK3 (ankyrin 3)
- ASH1L (ASH1 like histone lysine methyltransferase)
- CHD8 (chromodomain helicase DNA binding protein 8)
- COQ8B (coenzyme Q8B)
- DHX29 (DExH-box helicase 29)
- EMILIN1 (elastin microfibril interfacer 1)
- GABRA6 (gamma-aminobutyric acid type A receptor subunit alpha6)
- GFAP (glial fibrillary acidic protein)
- HNRNPU (heterogeneous nuclear ribonucleoprotein U)
- HSPB1 (heat shock protein family B (small) member 1)
- LRP5 (LDL receptor related protein 5)
- LTBP4 (latent transforming growth factor beta binding protein 4)
- MATR3 (matrin 3)
- PC (pyruvate carboxylase)
- PRKG1 (protein kinase cGMP-dependent 1)
- PTCH1 (patched 1)
- SON (SON DNA and RNA binding protein)
- UTRN (utrophin)

Identifier: DOID:9001733
Synonyms: clicking tinnitus; Leudet's Tinnitus; Leudet Tinnitus; Noise Induced Tinnitus; Objective Tinnitus; Pulsatile Tinnitus
Parent terms: is a Hearing Disorders
